# aromatase activity

Organism: Bos taurus
Source: Gene Ontology annotations
Aspect: molecular function
Evidence codes: IBA biological aspect of ancestor; IEA electronic annotation; ISS sequence or structural similarity

Catalysis of the reaction: 3 O2 + 3 reduced [NADPH--hemoprotein reductase] + testosterone = 17beta-estradiol + formate + 4 H+ + 4 H2O + 3 oxidized [NADPH--hemoprotein reductase]. Also converts androst-4-ene-3,17-dione into estrone.

Genes annotated directly (1):
- CYP19A1 (cytochrome P450 family 19 subfamily A member 1): enables, IEA; IBA; ISS

Identifier: GO:0070330
Parent terms: is a oxidoreductase activity, acting on paired donors, with incorporation or reduction of molecular oxygen, reduced flavin or flavoprotein as one donor, and incorporation of one atom of oxygen
